GW784752X
Homo sapiens, DSigDB

Evidence: kinase inhibitor profiling, GSK panel

Targets (6):
- SRC (SRC proto-oncogene, non-receptor tyrosine kinase): 12.74% of control activity at 1uM
- LYN (LYN proto-oncogene, Src family tyrosine kinase): 12.47% of control activity at 1uM
- ABL1 (ABL proto-oncogene 1, non-receptor tyrosine kinase): 12.75% of control activity at 0.1uM; 5.07% of control activity at 1uM; 6.08% of control activity at 1uM; 6.05% of control activity at 1uM
- GSK3B (glycogen synthase kinase 3 beta): 10.79% of control activity at 1uM
- GSK3A (glycogen synthase kinase 3 alpha): 14.32% of control activity at 0.1uM; 9.97% of control activity at 1uM
- PDGFRA (platelet derived growth factor receptor alpha): 12.68% of control activity at 1uM
